# sinus node

Organism: Homo sapiens
Source: Harmonizome dataset TISSUES Text-mining Tissue Protein Expression Evidence Scores
Set type: tissue
Association: protein-tissue associations from automated text-mining of biomedical literature
Measurement: association by text-mining

A small mass of tissue that is embedded in the musculature of the right atrium of higher vertebrates and that originates the impulses stimulating the heartbeat. (BRENDA Tissue and Enzyme Source Ontology, BTO_0004358)

Genes (203):
HCN4, HCN2, SCN5A, HCN1, SHOX2, TBX3, GJC1, TBX18, GJA1, GJA5, USH1G, ANK2, RYR2, CACNA1G, HCN3, CA5B, KCNJ5, POPDC2, KCNQ1, TBX2, NKX2-5, NPPA, CASK, SHOX, KCNE2,
PLN, TBX5, ISL1, HOMEZ, TRPM4, CNGB1, TBX20, ETV3, INA, GATA4, NPR3, ACHE, MEGF9, NPPB, IPPK, RGS6, POPDC1, KCNJ2, PODXL, PHYHIP, CPLX4, MEF2D, BCHE, CHAT, GPANK1,
CALM2, CALM3, CALM1, NPY, SCN8A, TH, ANK3, PITX2, S1PR3, CCNA2, RYR1, SCN3B, ANK1, EMD, KCNJ3, KCNAB3, TMEM43, MEF2A, CALCA, KCNE3, IARS1, PRKACA, MYH6, RIC8A, MEF2C,
ADCY2, RGS4, KCNJ6, MGAM, KCNA6, SLC8A1, CHRM2, KCNE4, PDCL3, ADO, SLC22A16, PHF12, ADRA2B, MSTO1, KIR2DL4, TNNT2, NPPC, CACNA1D, C1QTNF5, KCNA5, ACE, ACOT7, PCLAF, ATP2A2, MARCHF1,
SCN3A, GFRA2, ECI1, PDE4A, COLQ, CAV3, RYR3, ADCY1, HAUS3, DMPK, SH3BP5, TNNI3, DNAH8, CASQ2, RRAD, PRKAG2, REST, S1PR2, DBH, SETD7, GNAI2, ADORA1, GJA4, RCAN2, VIP,
SLC25A1, IGLV3-10, SKAP2, ADRB1, ARR3, TMEM51, ADCY6, WRAP73, DNPH1, KCNE1, SON, RPIA, GJA3, TAC1, THEM5, SST, TMOD1, KCNG1, HES4, KCNJ11, RERE, CTRC, KCNB2, PDE2A, ADRB2,
ADCYAP1, GJA8, CLCN2, HRH2, B3GAT1, BARX1, SSB, NRTN, NOTCH1, INVS, COX8A, GCG, NECTIN1, SCN1B, MYBPC2, TXNRD2, HBE1, SHD, KNG1, GJB3, S1PR1, KCNA1, ITPR1, MBTPS1, ACOT13,
NPS, ID2, PKP2, PAK1, KCNAB1, PDPN, ACTN2, KCNK6, PARVA, PRKCSH, KL, EDN1, CASQ1, CSRP3, ARID1A, PIDD1, THBS4, MMUT, MAP3K12, DNAJC5, CACNA1H, GATA5, SET, ZFPM2, SAG,
LOXL2, PDE1A, SLURP1
